microRNA set: Tpte
Species: Mus musculus
Database: miEAA, miRTarBase mature

microRNAs (18):
- mmu-miR-1b-5p
- mmu-miR-297b-3p
- mmu-miR-329-3p
- mmu-miR-362-3p
- mmu-miR-466a-3p
- mmu-miR-466b-3p
- mmu-miR-466c-3p
- mmu-miR-466d-3p
- mmu-miR-466e-3p
- mmu-miR-466f-3p
- mmu-miR-466i-3p
- mmu-miR-466m-3p
- mmu-miR-466o-3p
- mmu-miR-466p-3p
- mmu-miR-467f
- mmu-miR-467g
- mmu-miR-494-3p
- mmu-miR-669f-3p
